Organism: Homo sapiens
Source: Enrichr library DepMap WG CRISPR Screens Broad CellLines 2019
Set type: genes whose CRISPR knockout reduces the fitness of a cancer cell line
Resource: https://depmap.org/

Genes (349):
ABCC6, ABCG1, ABT1, ACACA, ACLY, ACSL3, ACTR3, ADAR, ADAT3, AGAP2, ANKLE1, ANKRD17, ANP32E, AP1G2, ARF1, ARHGEF7, ARMC5, ASF1B, ASNS, ASPM, ATG2A, ATIC, ATP5MG, ATP5PB, ATP5PF,
ATP5PO, B4GALT3, BAD, BATF2, BBS1, BCDIN3D, BCL2L2, BET1, BIRC6, BOLA2, BORCS8, BRAT1, BRD2, BTF3, C16orf86, CABP2, CABP4, CAMLG, CAPN9, CAPRIN1, CARM1, CATSPER1, CBLN1, CCDC106, CCDC12,
CCDC124, CCDC184, CCDC51, CCDC85B, CD5, CDC42BPG, CDH15, CDK4, CDYL, CENPF, CHTOP, CLK2, CLPTM1, COG5, COG6, COG7, COP1, COQ5, COX10, COX18, COX6A1, CPAMD8, CS, CSKMT, CTDNEP1,
CTSF, CTTN, CWC25, CYP4F11, CYP4F2, DDN, DDX39B, DET1, DHRS4, DHX29, DIDO1, DNAJA1, DPH2, DPH5, DPP3, DPY30, DUSP11, EHBP1L1, EIPR1, ELP4, EMC6, EP300, EPC1, EXOC2, FADD,
FAM86C1P, FBXO11, FDX2, FETUB, FGF4, FGFR1OP2, FIBP, FIS1, FOSL1, FTH1, GART, GATAD2A, GDF11, GET4, GNG3, GOLGA6L6, GOLGA8N, GPAT2, GPR137, GRHL2, GSTP1, GTF2F1, GTF2H2, GTF3C3, GTSE1,
H2AC18, H2BC15, H2BC21, H4C15, HNRNPUL2, HOMER3, HS6ST1, ICAM4, IDH3A, IGF1R, IGHMBP2, IHO1, INO80B, IRS2, JOSD1, KCNK4, KIF2C, KLF5, KMT2B, KMT2D, KMT5A, KRAS, KRT17, KRT6A, KRTAP4-7,
KRTAP5-9, KRTCAP2, KRTDAP, KXD1, LARP1, LARP4, LCE1E, LCE3A, LDLR, LGALS9B, LIG3, LIMS1, LIN54, LRRC10B, LSM10, LSM14A, LST1, LTAP1, LTB4R2, LTBP3, MAP2K7, MAP3K11, MAP4K2, MARCHF5, MAST3,
MCM10, MED27, MIMS1, MPHOSPH8, MRPL23, MRPL24, MRPS15, MTR, MUS81, MYEOV, MYG1, NAA40, NAALADL1, NBPF15, NDUFB7, NDUFS1, NDUFS8, NEK2, NEUROG3, NIPBL, NPIPA5, NR2F6, NSD1, NSRP1, NSUN4,
NUDT22, NUFIP1, OBP2A, OGDH, OGFOD1, OR4D9, OR4N2, OR5L2, OR8I2, OST4, PABIR1, PACS1, PAICS, PARN, PCED1B, PCNT, PCNX3, PDCL, PDS5A, PDZK1IP1, PEF1, PEX1, PFAS, PGLS, PI4KB,
PIAS1, PITPNM1, PITRM1, PLIN2, POLR1G, PTCD1, PTDSS1, PTMA, PTP4A2, PYGM, RAB10, RAB18, RASGRP1, RASGRP2, RBM18, RBM23, RBM27, RBM33, RBM34, RBM4, RBSN, REC8, RELA, RFK, RHOA,
RHOD, RNASEH2A, RPIA, RPUSD3, RTN3, SAMD4B, SCGB1D1, SCYL1, SDHAF1, SET, SGCE, SHC1, SLC22A25, SLC25A28, SLC35A1, SLC38A2, SLC44A2, SLC4A7, SMARCA4, SMIM7, SMUG1, SNAP29, SNRPA, SNX32, SOX15,
SP1, SPINDOC, SREBF1, SSB, STN1, STX10, STX4, SYT12, SYT15, SYT7, SYVN1, TADA1, TAF1A, TAF5L, TAF6L, TBP, TEKT2, TESMIN, TFAP2C, TFAP4, TIMM17A, TM7SF2, TM9SF2, TMEM167A, TMEM205,
TMEM208, TMEM242, TMEM41B, TMEM82, TNS2, TNS3, TRAF2, TRAPPC2L, TREML2, TRIP6, TRIT1, TRMT1, TRMT6, TRNAU1AP, TSC22D2, TSSK4, TUBA4A, TWF1, TYMS, UBE2C, UBIAD1, UCHL5, UCN, UGCG, UMPS,
UQCC1, UQCC3, UTP6, UVRAG, UXS1, VCPIP1, VKORC1L1, VPS16, VPS26A, VPS45, VPS52, VPS54, WDR48, WDR83OS, WRAP53, XRCC1, XYLT2, YPEL4, ZBTB39, ZFPL1, ZFTRAF1, ZNF133, ZNF506, ZNF593

Gene set: TE-10
